# mannosidase activity

Organism: Canis lupus familiaris
Source: Gene Ontology annotations
Aspect: molecular function
Evidence codes: IEA electronic annotation

Catalysis of the hydrolysis of mannosyl compounds, substances containing a group derived from a cyclic form of mannose or a mannose derivative.

Genes annotated directly (2):
- MAN2A1 (mannosidase alpha class 2A member 1): enables, IEA
- MAN2A2 (mannosidase alpha class 2A member 2): enables, IEA

Further genes annotated to more specific terms (15):
MAN1A1, A0A8I3N174, MAN1C1, EDEM3, MAN1A2, MANEAL, MAN2C1, EDEM2, EDEM1, MANBA, LOC480667, MANEA, MAN2B1, LOC119873342, A0A8I3N1E5

Identifier: GO:0015923
Parent terms: is a hydrolase activity, hydrolyzing O-glycosyl compounds
Child terms with annotated genes: alpha-mannosidase activity (16); beta-mannosidase activity (1)
